# monoatomic ion channel complex

Organism: Sus scrofa
Source: Gene Ontology annotations
Aspect: cellular component
Evidence codes: IBA biological aspect of ancestor; IEA electronic annotation; ISS sequence or structural similarity

A protein complex that spans a membrane and forms a water-filled channel across the phospholipid bilayer allowing selective monoatomic ion transport down its electrochemical gradient.

Genes annotated directly (7):
- KCNJ13 (potassium inwardly rectifying channel subfamily J member 13): part of, IEA
- KCNQ1 (potassium voltage-gated channel subfamily Q member 1): part of, ISS; IEA
- LRRC8A (leucine rich repeat containing 8 VRAC subunit A): part of, IBA; IEA
- LRRC8B (leucine rich repeat containing 8 VRAC subunit B): part of, IBA; IEA
- LRRC8C (leucine rich repeat containing 8 VRAC subunit C): part of, IEA
- LRRC8D (leucine rich repeat containing 8 VRAC subunit D): part of, IBA; IEA
- LRRC8E (leucine rich repeat containing 8 VRAC subunit E): part of, IEA

Further genes annotated to more specific terms (249):
A0A287A2B0, A0A287A3M1, A0A287ANB6, A0A287ATV8, A0A287BN31, A0A287BQK5, A0A4X1VAU5, A0A8D0RAI5, A0A8W4F7B9, A0A8W4F7J4, A0A8W4FE74, A0A8W4FHQ9, A0A8W4FIE7, A0A8W4FKB8, A0A8W4FN03, ABCC8, ABHD12, ABHD6, AKAP6, AKAP9, AMIGO1, ATP5F1A, ATP5F1B, ATP5F1C, ATP5F1D,
ATP5MC1, ATP5MC2, ATP5MC3, ATP5ME, ATP5MF, ATP5MG, ATP5MJ, ATP5MK, ATP5PB, ATP5PD, ATP5PF, ATP5PO, ATP6, ATP8, BEST1, CACHD1, CACNA1A, CACNA1B, CACNA1C, CACNA1D, CACNA1E, CACNA1F, CACNA1G, CACNA1H, CACNA1I,
CACNA1S, CACNA2D1, CACNA2D2, CACNA2D3, CACNA2D4, CACNB1, CACNB2, CACNB3, CACNB4, CACNG1, CACNG2, CACNG3, CACNG4, CACNG5, CACNG6, CACNG7, CACNG8, CATSPER1, CATSPER2, CATSPER3, CATSPER4, CATSPERB, CATSPERD, CATSPERE, CATSPERG,
CATSPERH, CATSPERZ, CCDC51, CFTR, CHRNA1, CHRNA10, CHRNA2, CHRNA3, CHRNA4, CHRNA5, CHRNA6, CHRNA7, CHRNA9, CHRNB1, CHRNB2, CHRNB3, CHRND, CHRNG, CLCN7, CNGA2, CNGA3, CNGA4, CNGB1, CNGB3, CPT1C,
CTTN, DDX23, DPP10, DPP6, EFCAB9, EPS8, F1SMF9, F1SUY7, FKBP1B, GABRA4, GABRB3, GABRG2, GLRA1, GLRA3, GRIA1, GRIA3, GRIA4, GRID1, GRID2, GRIK2, GRIK3, GRIK5, GRIN1, GRIN2A, GRIN2B,
GRIN2C, GRIN2D, GRIN3A, GRIN3B, HCN1, HCN2, HCN3, HCN4, HTR3A, HTR3B, HTR3C, K7GS22, KCNA1, KCNA10, KCNA2, KCNA3, KCNA4, KCNA5, KCNA6, KCNA7, KCNAB1, KCNAB3, KCNB1, KCNB2, KCNC1,
KCNC2, KCNC3, KCNC4, KCND1, KCND2, KCND3, KCNE1, KCNE2, KCNE4, KCNE5, KCNF1, KCNG1, KCNG2, KCNG3, KCNG4, KCNH1, KCNH2, KCNH5, KCNIP1, KCNIP3, KCNJ11, KCNJ2, KCNJ3, KCNJ5, KCNJ8,
KCNJ9, KCNK1, KCNK4, KCNMB1, KCNMB2, KCNMB3, KCNMB4, KCNQ2, KCNQ3, KCNQ4, KCNQ5, KCNS1, KCNS2, KCNS3, KCNV1, KCNV2, LOC100156142, LOC100512810, LOC100519871, LRRC26, LRRC3, LRRC38, LRRC3C, LRRC52, LRRC55,
MCU, MCUB, MICU1, MICU2, MICU3, NALCN, NALF1, OLFM3, OSTM1, PKD1, PKD2L1, RYR1, RYR2, RYR3, SCN10A, SCN11A, SCN1A, SCN1B, SCN2A, SCN2B, SCN3A, SCN3B, SCN4A, SCN4B, SCN5A,
SCN7A, SCN8A, SCN9A, SCNN1A, SCNN1B, SCNN1D, SCNN1G, SHISA8, SHISA9, SLC5A3, SMDT1, TRPC1, TRPC3, TRPC4, TRPC5, TRPC6, TRPC7, TRPM4, TRPV5, TTYH1, TTYH2, TTYH3, VWC2, VWC2L

Identifier: GO:0034702
Parent terms: is a transmembrane transporter complex
Child terms with annotated genes: acetylcholine-gated channel complex (15); ionotropic glutamate receptor complex (30); cation channel complex (199); chloride channel complex (12)
